Organism: Homo sapiens
Source: Harmonizome dataset TargetScan Predicted Nonconserved microRNA Targets
Set type: microRNA
Association: target gene-microRNA associations predicted using nonconserved miRNA seed sequences
Measurement: association by computational motif search

Genes (469):
BET1, ZNF772, SLTM, DCC, MRPS9, MMADHC, ATF3, VCF2, INTU, TTC3, GOLGA7, ARHGAP28, SEC24B, PDE6H, PAICS, KLRK1, C12orf60, DGKI, KLRC4-KLRK1, ZC2HC1A, SLC5A5, PPP2R2D, FZD7, BEX5, CHGB,
AKTIP, VGLL2, NUDT12, MAD2L2, MAP3K7CL, GEMIN5, UNC13C, RCBTB2, CPB2, TNFRSF11B, ROBO1, PSME3IP1, NAP1L3, COLEC12, CDC42SE2, MDM4, RSPH1, MRPS11, ZNF583, PTRH2, GOLT1B, MICU2, EXOC5, PROM2, HDIP1,
SOCS5, MIS18A, ALS2, ACVR2A, HMGCS1, IL36B, ATP5MC3, PTPRM, THUMPD2, SPAG8, CMPK1, GJB5, MT1H, ARHGEF10, LHFPL2, GET4, ACSF2, ZNF397, POGLUT3, ZNF317, ATXN1L, CMTM4, LRRC32, SPTSSB, MSL2,
MPI, SP100, RBMX, RNF185, DIPK1B, IRF5, CCDC116, DNAJC3, FPR3, MIER1, MAZ, CYTH2, ZNF254, WDR64, HEBP2, PROZ, ZNF333, ZNF80, ERMP1, NLRP14, HGF, RCSD1, PRKAB2, SLC35A3, HTR5A,
CRTAM, WFDC12, AP5S1, MPZL3, GABRP, PIEZO1, ATCAY, PCMTD1, SORBS2, DNAJC10, ANKRA2, DTNBP1, PIP4K2C, ANK1, UBQLN4, TSHZ1, CSF2RB, MRFAP1L1, PTPN21, SLFN11, PBX2, SLFN13, TMCC3, ZNF354A, FNIP2,
RET, ITIH5, STX12, FCHSD1, TTC33, MRTFB, CTDSPL2, GCN1, TP53INP1, SUGT1, VSIR, GRAP, DENND3, B3GALT5, ATF1, GLUD1, DNAL1, SUSD6, ZNF507, SOX5, TMOD2, TCHP, LINC02872, CDK1, FNBP1L,
TCF20, PPP4R4, FGFR2, ASXL2, FAM120C, TMX1, PTPMT1, CYTH3, BCO1, NAA50, PHETA2, FAM50B, B9D2, UPK2, C19orf84, DDX3Y, ICMT, COA5, TDP2, TBC1D9, C8orf44, PCOLCE2, GCK, MPDZ, RLN1,
ZNF136, MBD3, MAGEB6, MED15, TLK1, ALCAM, ST8SIA3, MYO6, STK24, PABPC5, SLC35F2, SOX12, C6orf62, ENDOD1, TSTD3P, MRPL18, CERCAM, MRGPRX3, TWF1, MGAT2, RIC8A, MED9, FAM241A, SLC29A1, PIGA,
ZNF280A, PTPN3, ARHGAP18, CLEC4F, LRP12, TLCD3A, H2AC4, RABEPK, LCN10, GABRA5, GLRA2, SMARCA1, SMAP2, CAPN14, CHRM2, ZNF226, GLG1, PKHD1, GNA12, PTPN11, ADSS2, GRN, ATXN7, TMEM59, LRIT3,
DUOX1, PXDNL, PPP3R2, FASN, GPAM, DOCK8, CEP83, LYST, PRPH2, RSPO4, CELSR1, MIEF1, PSMA8, ASB1, KRTAP7-1, SRPK1, MRPS27, MARCHF7, RASSF3, EP400, CLEC12B, TMED7, ZNF223, NT5E, SSR1,
SLC35F3, MAPK1IP1L, MYOC, NSD2, RAB20, CNBP, LRAT, SNAP25, IST1, ADAM2, OSBPL9, RS1, KBTBD4, LDLRAP1, CYP11B1, JOSD1, WFDC8, TEX2, SNED1, IL6R, BEX3, EIF5A2, SCAP, GEN1, MGAT4A,
TP53INP2, KIR2DL1, KIR2DL2, PRCC, AK2, BEX2, SEC24A, ZNF490, DRC4, OLAH, GPM6B, REG4, RBM7, PER3, OPA3, CLTC, PABIR3, CCDC174, CLHC1, POLR1F, NYAP2, PCDH18, MAPK1, USP20, JAG2,
C3orf38, RPL22, FYB2, SH2B3, TRIM36, SH3D19, DNAJC5, MSH2, PAH, FAM228A, CLOCK, ANKS1B, KIR2DL3, HK2, CCP110, SLC25A2, USP12, ODF2, HMG20A, KIR2DS5, INSM2, MAN1A1, PHYHIPL, ARPP21, NRK,
ANKRD10, NOS1AP, BMP8A, RNF2, MED4, KIR3DL1, RAD51, HOXB7, TRPM8, TMEM154, TM2D2, TCF21, KRTAP4-11, KIR2DL5A, CBR1, TNFSF10, CCDC82, NOS1, MFHAS1, PTP4A1, SEC24C, MR1, AIMP1, CHL1, ZNF546,
KCND2, ASTN1, CACNB2, LRIG1, PRRC1, ENTPD4, CCDC149, OTULINL, SANBR, MOCS3, MPPE1, EOLA1, ATP8B2, ZNF705D, MICALL1, TBC1D8B, RNF169, NAA30, EIF4EBP2, CLDN22, TATDN3, XKRYP7, XKRY, WDR88, STEEP1,
LLPH, CPLX3, MAPK9, KRTAP4-8, KCNK2, RNF8, SNRPD1, PPM1A, CENPA, AK3, MYOCD, ZNF780A, PIM3, REL, STK3, PFKM, CCSER1, ACER3, PTGES3, SIL1, GALNT6, PTPRK, RPP30, CEP162, FAM180B,
KIR2DL5B, TMEM98, DNAJA4, MORC4, CRMP1, MAFB, SMIM43, NHLH1, CLUH, TRAFD1, ECHS1, TMEM41B, RBPMS2, PCYOX1, GPR82, ATP2C1, TMEM236, SIGLEC14, ST7, CDH23, PANX1, COPS8, STAG3L1, TENT5A, ATG7,
PFKFB4, ELF2, STAT1, PRICKLE2, GBP5, MMP25, PDE5A, TBX3, LYPD6, RIC1, IGF2BP1, PLEKHH1, MAP3K3, DENND2D, SLC25A15, LTBP2, SNTB1, RBBP5, E2F7, ROCK1, SLAIN2, PAPLN, ATP8A1, NECTIN2, ZBTB5,
NPAP1, ANKRD29, PGS1, STYK1, CANT1, DOK7, DEK, ACBD4, ACBD3, UBE2E2, TOX3, SNRNP25, PLEKHM1, LDLRAD3, TCIM, HEATR5B, ZNF778, NINL, PPP1R14D

Gene list: hsa-miR-3660
Link: http://www.targetscan.org/cgi-bin/targetscan/vert_70/targetscan.cgi?mirg=hsa-miR-3660
